# sensory perception of light stimulus

Organism: Mus musculus
Source: Gene Ontology annotations
Aspect: biological process
Evidence codes: IBA biological aspect of ancestor; IEA electronic annotation; IMP mutant phenotype; ISO sequence orthology

The series of events required for an organism to receive a sensory light stimulus, convert it to a molecular signal, and recognize and characterize the signal. This is a neurological process.

Genes annotated directly (8):
- Cdh23 (cadherin related 23 (otocadherin)): acts upstream of or within, IMP PMID:14609561 | involved in, ISO
- Grm6 (glutamate receptor, metabotropic 6): involved in, IMP PMID:10842024
- Myo7a (myosin VIIA): acts upstream of or within, IMP PMID:14609561 | involved in, IEA; ISO
- Pde6c (phosphodiesterase 6C, cGMP specific, cone, alpha prime): acts upstream of or within, IMP PMID:16723493
- Pde6d (phosphodiesterase 6D, cGMP-specific, rod, delta): involved in, IEA
- Rho (rhodopsin): acts upstream of or within, IMP PMID:16723493
- Ush1c (USH1 protein network component harmonin): involved in, ISO
- Ush1g (USH1 protein network component sans): involved in, IEA; IBA; ISO

Genes annotated directly: involved in, IEA; ISO (5):
Clrn1, Ush2a, Whrn, Adgrv1, Pcdh15

Further genes annotated to more specific terms (134):
Abca4, Atf6, Atp8a2, Bbs1, Bbs10, Bbs2, Best1, Cabp1, Cabp2, Cabp4, Cabp5, Cacna1f, Cacna2d4, Cacnb2, Cacnb4, Ccdc66, Cep250, Cfh, Chrnb2, Cln5, Cln6, Cln8, Cnga1, Cnga3, Cngb1,
Cngb3, Col11a1, Col1a1, Col2a1, Crb1, Cryaa, Cryba1, Cryba2, Cryba4, Crybb1, Crybb2, Crybb3, Crybg3, Cryga, Crygb, Crygc, Crygd, Cryge, Crygf, Crygn, Crygs, Dnajc19, Dram2, Elfn1, Epas1,
Gabrr2, Gja10, Gja3, Gjc1, Gjd2, Glra1, Glrb, Gnat1, Gnat2, Gnat3, Gpatch11, Gpr179, Gprc5c, Grk1, Guca1a, Guca1b, Gucy2e, Gucy2f, Hsf4, Impg1, Impg2, Kcnj10, Kcnk9, Lamb2, Lamc3,
Lrit1, Lrit3, Lypd6, Mfrp, Mip, Myo5a, Ndufs4, Nob1, Nr2e1, Nxnl2, Nyx, Olfm2, Opa1, Opa3, Opn1mw, Opn1sw, Opn4, Opn5, Pax6, Pcare, Pdcl, Pde6a, Pde6b, Pde6g, Pde6h,
Ppt1, Prcd, Prph2, Rab28, Rbp4, Rcvrn, Rd3, Rdh10, Rdh11, Rdh12, Rdh8, Reep6, Rgr, Rgs9bp, Rom1, Rpe65, Rpgr, Rpgrip1, Rrh, Rs1, Sema5a, Sema5b, Slc24a1, Slc38a8, Slc4a10,
Slc4a7, Slitrk6, Sox14, Th, Trpm1, Tulp1, Vsx1, Wfs1, Zic2

Identifier: GO:0050953
Parent terms: is a sensory perception
Child terms with annotated genes: visual perception (140); detection of light stimulus involved in sensory perception (26)
